microRNA set: RNA-dependent ATPase activity
Species: Homo sapiens
Database: miEAA, miRPathDB GO Molecular function mature

microRNAs (8):
- hsa-miR-3115
- hsa-miR-331-3p
- hsa-miR-1180-3p
- hsa-miR-548at-5p
- hsa-miR-99a-5p
- hsa-miR-744-5p
- hsa-miR-149-5p
- hsa-let-7b-5p
